microRNA set: GTF3C5
Species: Homo sapiens
Database: miEAA, miRTarBase mature

microRNAs (6):
- hsa-let-7a-5p
- hsa-miR-124-3p
- hsa-miR-222-3p
- hsa-miR-652-3p
- hsa-miR-7-5p
- hsa-miR-877-3p
